# sodium ion export across plasma membrane

Organism: Drosophila melanogaster
Source: Gene Ontology annotations
Aspect: biological process
Evidence codes: IBA biological aspect of ancestor

The directed movement of sodium ions from inside of a cell, across the plasma membrane and into the extracellular region.

Genes annotated directly: involved in, IBA (8):
- CG11703 (uncharacterized protein)
- JYalpha (JYalpha)
- Atpalpha (Na pump alpha subunit)
- nrv1 (nervana 1)
- nrv3 (nervana 3)
- CG33310 (uncharacterized protein)
- CG5250 (uncharacterized protein)
- nrv2 (nervana 2)

Identifier: GO:0036376
Synonyms: sodium ion export from cell
Parent terms: is a sodium ion transmembrane transport; is a export across plasma membrane
